Organism: Homo sapiens
Source: Enrichr library COVID-19 Related Gene Sets 2021
Set type: gene sets from coronavirus studies: infection signatures, host interactors and screen hits
Resource: https://maayanlab.cloud/covid19/

Genes (498):
ABCB4 ABCD3 ABCG2 ACSM3 ADAM28 ADAMTS5 ADARB2 ADGRD1 ADIPOR1 AFF3 AGBL3 AIF1 AJAP1 ALAS2 ALCAM ALDH2 ALOX15 ANAPC10 ANXA1 AP1S2 APOLD1 AQP1 ARHGEF4 ARL14EP ARPC3
ARPIN ASAP2 ASB9 ASNSD1 ATG10 ATG3 ATG4C ATOSB ATP1A4 ATP5F1C ATP5F1E ATP5MG ATP5MJ ATP6V1G1 BAG1 BANK1 BBOF1 BCL11A BCL2A1 BIRC7 BLOC1S2 BLVRB BNIP3L BORCS7 BTF3
BTF3L4 BTLA CA1 CALHM6 CALM2 CAMLG CAPZA2 CARD16 CBX3 CCDC59 CCT2 CD180 CD19 CD1C CD1D CD248 CD302 CD52 CD86 CDC42BPA CDCA7L CECR2 CFAP36 CHPT1 CIAO2A
CLC CLEC10A CLEC9A CLNS1A CLTCL1 CMBL CNFN CNTNAP3 COMMD3 COMMD6 CORIN COX6C COX7A2L COX7B COX7C COXFA4 CPM CPVL CROCC2 CRTAP CRYBG3 CSTA CTSE CUTC CYBRD1
CYSLTR2 DAAM2 DBI DCAF12 DCAF13 DCUN1D1 DDX43 DENND4A DEPDC7 DHX57 DLG1 DMTN DNAJC28 DPH5 DPM1 DPY19L2 DYRK3 ECHDC1 ECHDC3 EEF1A1 EEF1B2 EIF3E EIF3H EMC3 EMID1
EPB42 ERMAP ERVH48-1 FAAH FAM174A FAM204A FAM221A FAR2 FAU FAXDC2 FBXO33 FBXO7 FBXO9 FCER2 FCRL2 FGL2 FKBP1B FLVCR1 FOXO3 FRA10AC1 FRMD4A FUNDC2 FXR1 GALNT5 GAPT
GATA1 GDI2 GFM2 GHRL GLIPR1 GLRX5 GNAI1 GNAQ GNG11 GNL3 GPATCH11 GPER1 GPR146 GRIN3B GRPEL2 GSKIP GSPT1 GUK1 GYPA GYPC HAGH HAT1 HBA1 HBA2 HBB
HBQ1 HECTD2 HELQ HEMGN HIBADH HINT1 HLA-DMB HLA-DRA HMGB1 HNMT HSBP1 HTR3A HVCN1 IFIT1B IFT25 IFT57 IGBP1 IGF2 IGF2BP2 IGFBP6 IGSF23 IL5RA ITLN1 JAZF1 KBTBD7
KCNE5 KCNMB1 KHDRBS2 KIF5A KLF4 KLRB1 KLRC1 KMO LGALS2 LGALS3 LGI4 LIPT1 LMOD1 LPAR6 LSM1 LSM3 LST1 LTA4H LY86 LYPD2 LYRM7 MAP10 MAP3K7CL MARCHF8 MBNL3
METTL21A MFSD1 MFSD2B MICAL2 MIMS2 MIX23 MKKS MKRN1 MOB1B MPP7 MPV17L MRAS MRPL32 MRPS18C MRPS23 MS4A6A MTHFS MTIF3 MTURN MXI1 MYL11 MYL4 MYOM2 NAB1 NAP1L1
NAPSA NDUFA5 NDUFB3 NDUFS4 NEDD4 NEK11 NEURL1 NFIX NFXL1 NFYB NGDN NRCAM NRP1 NSA2 NSMCE2 NUCB2 NUDT3 NUDT4 ODAD4 OLA1 OPN3 OPTN OR2W3 ORM1 P2RY14
P3H2 PAGE2B PARD6B PAX5 PCDH9 PCGF5 PDCD10 PDZD2 PDZK1IP1 PFDN5 PHF24 PHF5A PIK3R6 PKIG PLVAP PMPCB POLE4 POLR1D POLR2K PPBP PPIG PPIL3 PPM1A PPM1H PPP1R3G
PRG4 PROC PRRT2 PSMA4 PSMC6 PTK7 PTTG2 RAB18 RAB4A RABGGTB RALA RALGPS2 RBP7 RBX1 RFX2 RFX3 RGS10 RIOK3 RNF11 RNF144B ROGDI RPGR RPL11 RPL13A RPL15
RPL21 RPL22L1 RPL23 RPL24 RPL26 RPL26L1 RPL27 RPL27A RPL29 RPL3 RPL30 RPL31 RPL34 RPL35 RPL35A RPL37 RPL39 RPL4 RPL41 RPL5 RPL6 RPL7 RPL9 RPLP0 RPS11
RPS12 RPS13 RPS14 RPS15A RPS17 RPS18 RPS20 RPS21 RPS23 RPS24 RPS25 RPS27 RPS27A RPS29 RPS3A RPS5 RPS6 RPS7 RPS8 RPSA RSL24D1 RTN1 RTN4RL2 S100A8 SAYSD1
SCCPDH SDHAF3 SEC11A SEC14L4 SEC14L5 SEC62 SELENBP1 SEM1 SERHL2 SERPINB8 SESN3 SFRP2 SH3BGRL2 SHISA7 SHLD3 SIAH2 SLC25A37 SLC25A39 SLC28A3 SLC29A1 SLC31A1 SLC35A1 SLC35F3 SLC4A1 SLC5A5
SLC7A7 SLC9A7 SLFN14 SLIRP SMIM24 SMKR1 SNCA SNRPD1 SNRPE SNRPG SNX2 SNX22 SNX4 SOWAHD SPATA20 SPATA7 SPECC1 SPNS3 SPRED1 SPTB SRP14 SS18L2 STKLD1 STMP1 STRADB
SYCE1L SYPL1 TAF9 TAL1 TATDN1 TAX1BP3 TBC1D22B TBC1D32 TBCA TESC TGFBI THAP5 TMA7 TMCO1 TMEM126B TMEM132E TMEM164 TMEM168 TMEM183A TMEM253 TMLHE TMOD1 TNFRSF13C TNNC2 TNS1
TOMM20 TOMM7 TP63 TPGS2 TPPP3 TPT1 TRIM10 TRIM33 TRIM58 TSPAN2 TSPAN5 TTC24 TXLNB TXNDC17 TXNDC9 TZMP1 UBB UBXN11 UBXN6 UQCRB UQCRQ USP12 VAMP7 VBP1 VENTX
VLDLR VPS29 VSTM1 WDFY2 WDR89 YBX1 YBX3 YOD1 ZBED3 ZBTB7C ZDHHC1 ZDHHC2 ZMYM6 ZNF277 ZNF32 ZNF480 ZNF578 ZNF703 ZNF713 ZNF770 ZNF814 ZNG1A ZNG1B

Set: Top 500 down genes for SARS-CoV-2 early infection in human female blood from GSE161731
Study: GSE161731
